Pathway: BIOCARTA_P53_PATHWAY
Species: Homo sapiens
Database: MSigDB C2, Enrichment Map gene sets

Genes (14):
CCND1, CCNE1, TIMP3, BAX, MDM2, APAF1, GADD45A, CDK4, CDK2, RB1, PCNA, BCL2, ATM, CDKN1A
